GO term: sagittal suture morphogenesis
Species: Mus musculus
Database: Gene Ontology annotations
Description: The process in which the sagittal suture is generated and organized.
Identifier: GO:0060367
Parent terms: is a cranial suture morphogenesis
Aspect: biological process
Evidence codes: IMP mutant phenotype

Genes annotated directly (1):
- Gli3 (GLI-Kruppel family member GLI3): acts upstream of or within, IMP PMID:20570969
